Thymic Stromal LymphoPoietin (TSLP) Signaling Pathway
Homo sapiens, miEAA, miRPathDB WikiPathways mature

microRNAs (46):
hsa-let-7a-5p, hsa-let-7c-5p, hsa-miR-1208, hsa-miR-125a-5p, hsa-miR-125b-5p, hsa-miR-126-3p, hsa-miR-128-3p, hsa-miR-135a-5p, hsa-miR-135b-5p, hsa-miR-138-5p, hsa-miR-141-3p, hsa-miR-143-3p, hsa-miR-145-5p, hsa-miR-146a-5p, hsa-miR-155-5p, hsa-miR-182-3p, hsa-miR-184, hsa-miR-196b-5p, hsa-miR-19a-3p, hsa-miR-203a-3p, hsa-miR-204-5p, hsa-miR-205-5p, hsa-miR-223-3p, hsa-miR-224-5p, hsa-miR-23a-3p,
hsa-miR-323a-3p, hsa-miR-33b-5p, hsa-miR-34a-5p, hsa-miR-371b-3p, hsa-miR-378a-3p, hsa-miR-422a, hsa-miR-451a, hsa-miR-4677-3p, hsa-miR-494-3p, hsa-miR-496, hsa-miR-499a-3p, hsa-miR-499b-3p, hsa-miR-550a-3p, hsa-miR-584-5p, hsa-miR-668-3p, hsa-miR-6760-3p, hsa-miR-6808-3p, hsa-miR-6883-3p, hsa-miR-7973, hsa-miR-889-5p, hsa-miR-9-3p
